Organism: Homo sapiens
Source: miEAA, GO Annotations indirect mature

microRNAs (411):
hsa-miR-6811-3p, hsa-miR-4707-5p, hsa-miR-6892-3p, hsa-miR-6884-5p, hsa-miR-1289, hsa-miR-1914-3p, hsa-miR-4642, hsa-miR-4317, hsa-miR-3934-5p, hsa-miR-4711-3p, hsa-miR-6838-5p, hsa-miR-6862-3p, hsa-miR-130b-3p, hsa-miR-3658, hsa-miR-2113, hsa-miR-18b-5p, hsa-miR-4495, hsa-miR-4709-3p, hsa-miR-6771-3p, hsa-miR-6852-5p, hsa-miR-615-5p, hsa-miR-16-2-3p, hsa-miR-5006-5p, hsa-miR-23a-3p, hsa-miR-892c-3p,
hsa-miR-4311, hsa-miR-3065-5p, hsa-miR-106b-5p, hsa-miR-939-3p, hsa-miR-6793-3p, hsa-miR-324-5p, hsa-miR-125a-3p, hsa-miR-503-5p, hsa-miR-452-5p, hsa-miR-377-5p, hsa-miR-605-3p, hsa-miR-580-5p, hsa-miR-377-3p, hsa-miR-494-3p, hsa-miR-384, hsa-miR-4687-5p, hsa-miR-432-5p, hsa-miR-4280, hsa-miR-150-5p, hsa-miR-6073, hsa-miR-5100, hsa-miR-648, hsa-miR-764, hsa-miR-28-5p, hsa-miR-5007-5p,
hsa-miR-6779-5p, hsa-miR-365a-3p, hsa-miR-126-3p, hsa-miR-4284, hsa-miR-4524a-5p, hsa-miR-30b-3p, hsa-miR-421, hsa-miR-33b-5p, hsa-miR-7160-5p, hsa-miR-518a-5p, hsa-miR-3978, hsa-miR-30a-5p, hsa-miR-105-5p, hsa-miR-320d, hsa-miR-6763-5p, hsa-miR-4478, hsa-miR-6826-5p, hsa-miR-5580-3p, hsa-miR-338-5p, hsa-miR-3622a-3p, hsa-miR-30d-3p, hsa-miR-128-3p, hsa-miR-642a-5p, hsa-miR-765, hsa-miR-3941,
hsa-miR-568, hsa-miR-3942-3p, hsa-miR-4789-5p, hsa-miR-412-3p, hsa-miR-6742-3p, hsa-miR-6860, hsa-miR-320a-3p, hsa-miR-9-3p, hsa-miR-6783-3p, hsa-miR-628-5p, hsa-miR-1-3p, hsa-miR-4649-3p, hsa-miR-3620-3p, hsa-miR-4429, hsa-miR-8084, hsa-miR-199b-3p, hsa-miR-3187-5p, hsa-miR-5189-5p, hsa-miR-6881-5p, hsa-miR-3162-3p, hsa-miR-1225-5p, hsa-miR-299-3p, hsa-miR-30c-5p, hsa-miR-32-3p, hsa-miR-3689b-3p,
hsa-miR-4433a-3p, hsa-miR-665, hsa-miR-448, hsa-miR-148a-3p, hsa-let-7d-5p, hsa-miR-4753-3p, hsa-miR-7154-3p, hsa-miR-3913-5p, hsa-miR-542-3p, hsa-miR-18a-3p, hsa-miR-3150a-3p, hsa-miR-770-5p, hsa-miR-4777-3p, hsa-miR-516b-5p, hsa-miR-7847-3p, hsa-miR-32-5p, hsa-miR-527, hsa-miR-331-3p, hsa-miR-1227-3p, hsa-miR-432-3p, hsa-miR-107, hsa-miR-539-5p, hsa-miR-4667-3p, hsa-miR-2276-5p, hsa-miR-5591-3p,
hsa-miR-379-3p, hsa-miR-136-5p, hsa-miR-194-5p, hsa-miR-6128, hsa-miR-5087, hsa-miR-7108-3p, hsa-miR-4640-3p, hsa-miR-519d-3p, hsa-miR-1273h-5p, hsa-miR-125b-5p, hsa-miR-8485, hsa-miR-100-5p, hsa-miR-567, hsa-miR-3689a-3p, hsa-miR-1276, hsa-miR-4643, hsa-miR-487a-3p, hsa-miR-7159-5p, hsa-miR-320b, hsa-miR-4690-3p, hsa-miR-17-5p, hsa-miR-3140-3p, hsa-miR-30c-1-3p, hsa-miR-450a-1-3p, hsa-miR-6867-5p,
hsa-miR-6784-3p, hsa-miR-6739-3p, hsa-miR-153-5p, hsa-let-7c-5p, hsa-miR-6861-5p, hsa-miR-27a-3p, hsa-miR-5685, hsa-miR-455-3p, hsa-miR-15a-5p, hsa-miR-509-5p, hsa-miR-4728-5p, hsa-miR-3665, hsa-miR-6514-3p, hsa-miR-205-5p, hsa-miR-4699-3p, hsa-miR-186-5p, hsa-miR-222-3p, hsa-miR-4266, hsa-miR-92a-3p, hsa-miR-4540, hsa-miR-130b-5p, hsa-miR-3122, hsa-let-7b-5p, hsa-miR-6851-5p, hsa-miR-486-5p,
hsa-miR-6891-5p, hsa-miR-6825-5p, hsa-miR-192-3p, hsa-miR-4500, hsa-miR-7-5p, hsa-miR-505-3p, hsa-miR-190a-5p, hsa-miR-92a-2-5p, hsa-miR-302a-5p, hsa-miR-10a-3p, hsa-miR-218-5p, hsa-miR-30e-3p, hsa-miR-4267, hsa-miR-455-5p, hsa-miR-320c, hsa-miR-525-3p, hsa-miR-3197, hsa-miR-200b-3p, hsa-miR-3129-5p, hsa-miR-4662a-3p, hsa-miR-6799-5p, hsa-miR-3689d, hsa-miR-30a-3p, hsa-miR-6499-3p, hsa-miR-4676-3p,
hsa-miR-6086, hsa-miR-586, hsa-miR-887-5p, hsa-miR-1224-3p, hsa-miR-30d-5p, hsa-miR-612, hsa-miR-6078, hsa-miR-4310, hsa-miR-6847-3p, hsa-miR-24-3p, hsa-miR-324-3p, hsa-miR-1202, hsa-miR-330-3p, hsa-miR-4469, hsa-miR-411-3p, hsa-miR-6765-5p, hsa-miR-29b-3p, hsa-miR-27b-3p, hsa-miR-6513-5p, hsa-miR-3972, hsa-miR-5196-3p, hsa-let-7f-2-3p, hsa-miR-664b-3p, hsa-miR-6804-5p, hsa-miR-376b-3p,
hsa-miR-663b, hsa-miR-30b-5p, hsa-miR-660-5p, hsa-miR-339-3p, hsa-let-7a-5p, hsa-miR-219b-5p, hsa-miR-8060, hsa-miR-1299, hsa-miR-5003-3p, hsa-miR-4802-5p, hsa-miR-924, hsa-miR-583, hsa-miR-3913-3p, hsa-miR-16-5p, hsa-miR-5011-5p, hsa-miR-7856-5p, hsa-miR-6738-5p, hsa-miR-4458, hsa-miR-4735-3p, hsa-miR-6721-5p, hsa-miR-1343-5p, hsa-miR-6763-3p, hsa-miR-503-3p, hsa-miR-511-3p, hsa-miR-6785-5p,
hsa-miR-4728-3p, hsa-miR-19a-3p, hsa-miR-4729, hsa-miR-646, hsa-miR-5194, hsa-miR-124-3p, hsa-miR-199a-3p, hsa-miR-1305, hsa-miR-491-5p, hsa-miR-4464, hsa-miR-26b-5p, hsa-miR-6859-3p, hsa-miR-4524b-5p, hsa-miR-5582-5p, hsa-miR-3622b-5p, hsa-miR-1277-5p, hsa-miR-4789-3p, hsa-miR-26a-5p, hsa-miR-29a-3p, hsa-miR-33a-5p, hsa-miR-766-5p, hsa-miR-143-3p, hsa-miR-574-5p, hsa-miR-466, hsa-miR-198,
hsa-let-7g-5p, hsa-miR-4695-5p, hsa-miR-4748, hsa-miR-186-3p, hsa-miR-3200-3p, hsa-miR-3657, hsa-miR-7106-5p, hsa-miR-6821-3p, hsa-miR-875-3p, hsa-miR-1470, hsa-miR-5706, hsa-miR-1245b-3p, hsa-miR-3173-3p, hsa-miR-93-5p, hsa-miR-132-5p, hsa-miR-34b-3p, hsa-miR-30e-5p, hsa-miR-4755-3p, hsa-miR-203a-3p, hsa-miR-6790-3p, hsa-miR-4273, hsa-miR-4274, hsa-miR-6840-3p, hsa-miR-576-5p, hsa-miR-939-5p,
hsa-miR-15b-5p, hsa-miR-133a-3p, hsa-miR-21-5p, hsa-miR-4793-5p, hsa-miR-6786-3p, hsa-miR-96-5p, hsa-miR-376a-3p, hsa-miR-141-3p, hsa-miR-190a-3p, hsa-miR-4779, hsa-miR-4768-3p, hsa-miR-335-5p, hsa-miR-98-5p, hsa-miR-221-3p, hsa-miR-4428, hsa-miR-1285-3p, hsa-miR-4782-5p, hsa-miR-6788-5p, hsa-miR-1915-5p, hsa-let-7i-5p, hsa-miR-380-3p, hsa-miR-6880-5p, hsa-miR-190b-5p, hsa-miR-3120-3p, hsa-miR-6771-5p,
hsa-miR-425-3p, hsa-miR-1185-2-3p, hsa-miR-152-3p, hsa-miR-145-5p, hsa-miR-20a-5p, hsa-miR-4519, hsa-miR-200a-3p, hsa-miR-1343-3p, hsa-miR-5587-3p, hsa-miR-6126, hsa-miR-3175, hsa-let-7e-5p, hsa-miR-122-5p, hsa-let-7f-5p, hsa-miR-103a-3p, hsa-miR-19b-3p, hsa-miR-144-3p, hsa-miR-532-3p, hsa-miR-6802-3p, hsa-miR-7977, hsa-miR-3689c, hsa-miR-6894-5p, hsa-miR-218-1-3p, hsa-miR-18a-5p, hsa-miR-6883-5p,
hsa-miR-483-3p, hsa-miR-4521, hsa-miR-3924, hsa-miR-181b-3p, hsa-miR-4662a-5p, hsa-miR-223-5p, hsa-miR-485-3p, hsa-miR-485-5p, hsa-miR-429, hsa-miR-7156-5p, hsa-miR-1257, hsa-miR-888-3p, hsa-miR-195-5p, hsa-miR-1250-3p, hsa-miR-4669, hsa-miR-1252-3p, hsa-miR-6780a-5p, hsa-miR-214-5p, hsa-miR-142-3p, hsa-miR-8070, hsa-miR-188-3p, hsa-miR-3157-5p, hsa-miR-3929, hsa-miR-6865-3p, hsa-miR-5696,
hsa-miR-6516-5p, hsa-miR-195-3p, hsa-miR-615-3p, hsa-miR-7157-5p, hsa-miR-149-3p, hsa-miR-217-5p, hsa-miR-142-5p, hsa-miR-3664-3p, hsa-miR-6755-5p, hsa-miR-598-3p, hsa-miR-155-5p, hsa-miR-362-3p, hsa-miR-20b-5p, hsa-miR-297, hsa-miR-6838-3p, hsa-miR-544a, hsa-miR-6887-3p, hsa-miR-212-5p, hsa-miR-424-5p, hsa-miR-579-3p, hsa-miR-200c-3p, hsa-miR-129-5p, hsa-miR-23b-3p, hsa-miR-329-3p, hsa-miR-4480,
hsa-miR-16-1-3p, hsa-miR-30c-2-3p, hsa-miR-1185-1-3p, hsa-miR-211-3p, hsa-miR-6134, hsa-miR-550b-2-5p, hsa-miR-29b-1-5p, hsa-miR-4485-5p, hsa-miR-497-5p, hsa-miR-877-5p, hsa-miR-603

microRNA set: insulin-like growth factor receptor binding (GO:0005159)
